negative regulation of parkin-mediated stimulation of mitophagy in response to mitochondrial depolarization (GO:1905090)
Homo sapiens, miEAA, GO Annotations indirect mature

microRNAs (13):
- hsa-miR-106b-5p
- hsa-miR-128-3p
- hsa-miR-17-5p
- hsa-miR-186-5p
- hsa-miR-192-5p
- hsa-miR-20a-5p
- hsa-miR-20b-5p
- hsa-miR-215-5p
- hsa-miR-26b-5p
- hsa-miR-326
- hsa-miR-378a-3p
- hsa-miR-519d-3p
- hsa-miR-93-5p
